MYRF (myelin regulatory factor) (part 1 of 2)
Homo sapiens, TFLink, small- and large-scale evidence

Targets (4572):
VTN, ARID1B, WDR45B, COPS8, FBXO34, B4GALT2, LHPP, CPVL, LIPH, IPO4, MDM4, NUFIP2, NUP133, RPS9, PEX6, PCCA, MGST3, PCBP2, HABP4, ARHGEF17, CKLF, RASA1, ZNF276, KATNB1, METTL25B,
C7orf25, MNT, SRSF6, SKP1, ETFA, NAT14, RPP25L, IL4R, ZXDC, ASB7, TRIM13, KATNA1, CALB1, RHOG, PDK4, LAMB2, MTA3, MAPK8IP2, GABRE, NOMO1, SCNN1G, SLC7A2, FAAP20, ZNF707, CHTF8,
SLC25A39, ANKRD13D, DRAM2, USP7, SERGEF, MTMR10, PDIA6, TMEM177, PITX3, PPP3CC, RIDA, ABCA3, PLCD3, MCRS1, SLC45A4, ANKRD11, SRA1, ROCK2, SPATA20, GPI, ENO1, XPC, TSPAN12, FOXO6, GUCY1A2,
MYL5, DPH6, DYRK2, HNRNPLL, NPRL2, PCED1A, CIPC, AMT, CLK1, ANKS6, MLST8, PGAM1, ITPRIPL2, FAHD1, MRPS23, COPS6, RB1CC1, CDC20, RAB35, IGDCC4, ATP6V1A, ANAPC2, BCAP29, PAXBP1, ZBTB43,
ZNF587B, ACTR5, GTF3C6, PPIL3, FLT3LG, MYPOP, ZC3H11A, JTB, PAQR4, DHX32, PPARGC1A, PMEL, VGF, BCKDHB, DMXL1, INHBA, EGLN3, SPRY1, VTI1A, SPNS1, FAM3A, GNPDA2, SLC29A2, SEC22A, MRPL35,
ENO3, DPH1, FN3KRP, ZNF268, CPLX2, SNIP1, INTS12, EIF4EBP3, ZNF484, SLC25A28, TAF6, SLC71A1, AHNAK, FHIT, ZNF581, KNTC1, EXOSC8, PHAX, BCL9L, PLEKHG4, ASL, MEST, CPE, PLPPR1, EVA1A,
ONECUT1, AGBL2, STARD7, WRNIP1, GNPNAT1, FIS1, KIF2A, SRBD1, WDR48, LCA5L, ZNF572, MATCAP2, UBXN11, CASTOR3P, VCP, CCZ1B, TAB1, GOLGA7B, FCGRT, SCNN1A, WDR87, BIRC6, FLOT1, TTC4, PLCH1,
GPRC5B, CPSF2, SSNA1, MRPL13, MARS2, HELQ, AKAIN1, NEDD4, NIPA1, HAPSTR1, DDX19A, ATXN7L2, NCAPH, SEPTIN1, CASKIN2, NOM1, LGI4, ATL2, HES4, MEF2B, SLC39A3, SRPRB, TRIM69, SEMA4B, TMEM14A,
PCID2, TRAPPC1, SYNM, FBXO4, DDX39A, ATP2C1, OSTC, PMS2, EIF4EBP2, DYRK3, POGK, PET100, ANKRD23, PSMA1, SLC9A1, RPL27A, TSEN54, C20orf96, VGLL4, NUDCD2, ABCD3, TNFRSF14, EIF4ENIF1, CHST8, DHODH,
INHA, IQGAP2, TTC16, TUBA1C, HMMR, GLCE, GRIK4, PROZ, SEC14L1, MCRIP1, NDUFB9, TMEM39A, OMA1, FAM8A1, TENT2, AHSA1, NCKAP5L, TSGA10, GNL1, MYO1B, RPL5, POC1B, SLBP, REEP6, LRRC27,
SLC26A2, HPCAL1, LEMD3, PBLD, AMZ2, METTL14, FSAF1, C2, MATN1, NEDD8-MDP1, SCN9A, UGDH, GRHL1, PTK2, SNX1, MAPRE1, ECE1, SP5, ZER1, ZNF692, CCDC88C, GART, POR, TBC1D8, MED7,
RAP1GAP, NKAIN1, MRPS2, STYX, CFAP20, RRP8, LRRC75B, CLOCK, PLD3, PCYT2, IFFO2, SARAF, LONRF1, MTHFSD, NR3C2, WDR31, SH3BGRL2, NDUFC1, ARHGAP40, TSR3, CRYBG3, ZFP30, RIMKLA, FSD1, MTAP,
TSNAXIP1, MAT2A, RMI2, VRK3, BRD8, ZZEF1, PTPA, EIF5B, MAPK8IP3, ZNF597, EPOR, FCHO2, KHK, RPL30, CRELD1, ANKRD16, RPP38, SLC25A15, THAP4, H2AC7, EPB41L4B, VPS53, B2M, THEM6, PLA2G4B,
CUL4A, NUS1, POLR3K, YWHAG, TEN1, EPN1, ARPC2, EPRS1, METTL2B, TMEM63A, SGO2, ZMAT1, RPL12, MYL12B, HOOK2, RAB20, CCSAP, UBOX5, FCHSD2, EEF1AKMT4-ECE2, GGT1, ZDHHC16, NAGK, PLA2G15, CENPA,
NDRG1, COMMD1, SARDH, TTYH3, RLIG1, GAPDH, SPAG7, PTP4A1, BTG1, SDC1, SLC16A6, SNRPD2, COL9A2, NSG2, ESRRA, BAZ2A, ALDOA, CUL3, LGALSL, ARID1A, DNAJB1, OAZ3, GATAD2A, PRICKLE4, KIF18B,
EIF2B1, PTPRH, DIMT1, TSC22D4, TET1, POLR2A, ATG4B, DDHD2, TYW1B, INPP1, SNX33, QTGAL, GTF2H2C, NGEF, HDAC1, SEMA3G, ARHGAP22, TDRKH, TPD52L1, ALG5, PARN, CNOT11, FBXL5, ZDHHC7, SLC5A3,
LTBP1, ZNF350, CRKL, ZNF248, MIGA1, TCTN1, UNC13D, NUP160, ADSS1, HPS4, VARS2, SLC25A25, PHYH, USP30, NGLY1, ZNF182, DCUN1D5, ANKRD24, GTF3C2, REV3L, BANP, MICU1, KAT5, SLC66A1, ADGRA3,
CHCHD4, CRYZ, MVB12B, S100P, ZBTB48, NARS1, SLC26A11, NPTN, LGALS3BP, GOLGA8B, GPR146, SLC22A23, SLC18B1, TTC17, UBXN2B, WDFY3, IDUA, KRAS, WDCP, RTEL1-TNFRSF6B, TOP3A, ATP1A1, UGP2, RNASET2, SHCBP1,
CADPS2, TSPAN10, CLK2, HMGB2, ZNFX1, KYAT1, BORCS7-ASMT, CCDC71, SPCS1, ARHGEF11, ZSCAN29, SLC38A10, TBCK, ATF1, HDAC11, MATR3, SERPINE1, MMAB, KLHDC2, RHOB, SACK1D, PAFAH1B2, TMEM250, CCDC124, UXS1,
MAPK13, FAM76B, GATC, DBF4, EXD1, SAR1A, BRD3OS, REPIN1, MATK, INCENP, E2F3, POLR1A, SYP, SMIM26, DHRS7B, LTO1, RABL2A, ZFP41, SASS6, ARPC4, MAP3K8, NAGLU, METTL5, MARF1, SNX9,
YPEL5, VPS33B, LDAH, RIOK2, THAP11, PRDX5, PCBP1, PHF3, ZNF267, MRPL28, PIGP, DGKE, B3GALT6, ZNF329, C6orf136, TSPAN14, INO80, TMED10, NUP98, BRME1, TASOR, KCNH6, TAB2, PRSS23, CCT3,
NOL9, MYOM3, PEBP4, DLX4, ARIH2, KDF1, IGHMBP2, CNTROB, PIBF1, CCDC32, PELI1, ATR, DNAJC2, PAAT, GPR19, ZNF212, NHLRC1, MFSD12, RPS6, RPL15, CHD6, SLC35E3, THYN1, AP3B1, MRPL16,
JOSD1, AMN1, GVQW3, CACNG2, ZNF765, TCEANC2, CLASP1, STXBP6, PMF1, NUP214, ZFP36L1, SH3BGR, GGPS1, MSANTD2, AEBP2, SEMA7A, ABCC5, ARHGEF28, TNIP2, MIS18BP1, TBC1D8B, INTS2, PLCXD1, SUOX, FASTKD5,
ZNF609, SNX10, CDADC1, ANAPC7, ELOVL6, ACSS2, FBH1, NDUFAF1, AXIN2, TACO1, UBE3A, GTF2A2, IDH3B, TCF24, AQP6, SLC44A1, MRPL39, ZNF407, MAPK14, ADGRB3, IP6K1, EDF1, PPP1CC, SLC25A22, SNTB2,
UBR7, VMP1, CCDC40, PSMG3, FRS3, ZFR, ID3, PRKAG1, WASHC4, TTC13, LAP3, ATRX, COMMD3-BMI1, BIRC5, ZNF282, CBFB, RFXAP, AAR2, ENC1, SLX9, RAB2A, BCAM, CHCT1, ABI2, SLC4A7,
EEF1D, SEZ6L2, ODF2, TNFAIP8, ZNF362, RECQL, CPEB3, MCM7, TEDC1, FBXL12, TBP, DCAF1, FAM186A, POLR1H, CHD2, ISCA2, DTD1, PLEC, XYLB, FNIP2, RNF227, VDAC3, COQ8A, FOS, CHST14,
FN3K, ABLIM2, ATF7IP2, GEMIN2, TMEM232, NUP188, AKAP11, HSF2BP, ATP5MF-PTCD1, ZNF420, PLEKHG3, ADAMTS17, STAT3, CTSB, EIF1AD, CCT2, PAH, GOPC, ALDH3A2, UBXN2A, CHRNA4, CDK2AP2, COMMD8, ARID5A, NAAA,
MVD, EIF4E, RHOF, COQ5, ZNF417, PSMF1, ZNF563, CIRBP, SERTAD3, RAB11FIP5, PPP2R3B, SLC36A1, NUBPL, YWHAH, B3GNT6, SPTBN4, BTBD1, ZBED8L, AFF1, GTSE1, DGCR8, DHDDS, GON7, ARHGEF18, ITGB5,
ADM, LHX6, FSTL3, NOC3L, CALD1, TM7SF3, DPM2, MED10, TMEM107, PLPBP, NDUFAF5, TNFRSF10B, MRPS18C, LMTK2, TOPORS, ZDHHC12, TTLL12, TAF1C, DGKQ, LIME1, CBFA2T2, APOC3, ZNF232, CLINT1, PDE6D,
IFT25, CAST, ATP5F1C, CPNE1, PELO, ARPC1A, CEPT1, DCAF11, THAP3, MTHFS, AUP1, KCTD7, DDIT4, DMAP1, ITPR1, MLYCD, TEAD3, MAPK6, RPS6KC1, CTDP1, RPS6KA4, NBEAL1, ZNF668, NSL1, PTPRA,
GNAS, RER1, CRHR1, ZNRF3, MCF2L, DFFA, RAB4A, ZMAT3, MRPL21, GINS1, KIAA1143, CCT4, ZSCAN26, GNPTG, RNF11, RBCK1, TFPI, CLUH, CHP1, F5, PEX11B, IFT140, ITGA5, ANAPC5, DNAJB11,
BMS1, SLC12A2, TUBGCP6, CHGB, SREBF1, NDUFB10, DUSP1, HMGCL, CNPPD1, ZNF320, BAP18, PIM1, MAPK8, PTMA, CCDC66, LRG1, PNPLA7, NR1D2, GOLGA8A, NOL11, ABT1, SPESP1, RESP18, UBE3D, PIK3R3,
SLC1A4, PIKFYVE, USB1, ANKRD17, PIERCE2, PEX14, METTL3, GRN, LRRD1, AP3M2, CAMK2D, HSPA1A, TMEM234, TMEM182, SNRPN, STRN, SMN1, ZNF700, GTF3C1, PRKRIP1, SLC66A3, SPRY4, ACVR2A, RBBP9, SLAIN2,
KLHL21, MRPL18, FAM185A, ADIPOR2, RMND5B, CYBA, SGSH, NKAIN4, CAPS2, TSC2, ADRM1, ZNF527, POLG, MRPS6, UBTF, RFC2, SUCO, SPRY2, TRNT1, FNTA, LSR, TATDN2, ILK, C1orf50, AIMP1,
ERO1B, PDXK, PGAP2, TMBIM4, NANOS1, MRPS34, JUP, DYNLL1, CMTM6, MANBAL, STKLD1, CIB2, ITGA3, FAM187A, DNAJB9, ARL5A, PARP9, CDH23, FAAP24, KEAP1, MAP1S, MOB4, KRTCAP2, NEMF, PDHX,
ZWILCH, PRPSAP1, EXD3, KAT8, ARFGAP1, CCDC86, MERTK, TXNIP, TZMP1, CTBS, MPHOSPH10, ZNF552, EPHA2, PGRMC2, RSBN1L, RPF2, ZSCAN20, GSTCD, SAP30BP, HSD17B11, SINHCAF, TUBGCP4, PSME1, ELN, SERPINA5,
ANKRD36B, ARV1, COMTD1, DMTF1, BCL7C, NGRN, PKN3, SDHAF2, SPIDR, NFYB, TGFA, CDC42BPB, MLLT1, PDF, COPE, KPNA2, GPR137, AKR1A1, PCM1, NOP14, GPS1, QTMAN, MTCH2, RAB3C, EFTUD2,
MTARC1, PSMD7, COPG1, MRPL44, OCLN, ASMTL, TGFBI, IVNS1ABP, BLOC1S4, SVOP, NLK, DIS3L2, DTNB, ZFAND6, ESF1, TNFAIP3, GTF2H3, ZCCHC17, SLC35E1, BAIAP2, CFAP299, SUZ12, PHF20, TMEM97, BRPF3,
PRKCSH, EMC3, HEMK1, SMPD4, PRR13, KIFC3, HNRNPF, HAMP, ELF3, FKBP1B, POLR3D, KIF15, LSS, ST20, KAZALD1, STARD10, KHDRBS1, PLK1, B4GALNT1, PTPRN, SNURF, CEP295, ZBTB5, YME1L1, ISG15,
NCAPD2, FBLL1, VPS9D1, CHMP5, P3H1, LIPT1, PSMC3IP, NR3C1, ACACB, CNN3, GALNT2, ZNF416, OVCA2, SRSF4, PRR11, TMEM256, ROMO1, SLC67A2, RNF43, RNF13, PRKAA1, TTC39B, RGP1, STT3A, OTUD1,
CHCHD1, LTBP3, SMAP1, TIGD1, CLPTM1, ELOVL2, NFATC2IP, EHBP1, SUB1, ACTR3, TBX3, MIEF1, ARHGEF7, PTPMT1, SAFB2, EML2, WDR83, CCND3, CPSF3, TENT4A, IER5, PHF11, YKT6, MET, VTA1,
NEK7, ABCC4, PHF1, TTC14, SNTG1, COBLL1, EARS2, KDM3B, TRIM41, SLC35B3, XPA, FBXO15, PPP2R1B, FARP2, CDKN1A, CDCA2, MED26, PKMYT1, LRMDA, ACP2, IVD, WNK2, GINS2, FASTK, AHI1,
RPL17-C18orf32, KCNK12, ATP23, MTHFD2L, RNF216, RB1, DTX4, MBTD1, CAPNS1, SLC7A7, GRB7, ANG, PLBD2, CBX8, MED23, TCEA2, SWI5, DNAAF1, TRAK1, POM121C, PNPT1, ALKBH2, HNRNPDL, POLR2E, HNRNPH3,
TAF5, ACBD5, TEX264, NVL, ZBTB12, IL34, CPLX3, LRP11, FBL, FBXO24, ATP6V0A1, IPO11, PLEKHF1, NUCB1, ZDHHC18, GMPR2, DDX39B, CFL1, HAP1, ITGA1, THTPA, CCDC88B, YIPF2, SLC39A1, SLC25A20,
HIKESHI, ETF1, RPL7A, NAT8, SAR1B, DISC1, ANKRD12, ABHD3, MYH9, FUT4, PEX1, H2BC17, E2F1, ZNF404, NUTM1, RALGDS, TMEM170A, PSMD8, AIRIM, CCDC102B, PARP1, PRCD, TUT1, MSH6, ADPRHL1,
CTDSP2, SIKE1, USP34, TRAPPC8, OSBPL8, SWSAP1, TMEM242, EIF2AK1, NIBAN3, PDE4C, PGF, CAPN12, ZCCHC9, TXNDC16, NDUFB1, TSNARE1, PRPSAP2, TMEM123, MAPK11, YIF1B, SLX4IP, SCG3, WDR62, AVL9, ACAA1,
TIMM50, NR1H2, TEX22, NOTCH2NLA, ROGDI, RBM45, NUF2, OPA1, PPP1R15A, MRPL37, INO80B, FABP3, IGFBP6, ATAD3B, AQR, MXI1, THUMPD2, SEH1L, ZNF875, AK4, WASHC2C, MARK3, QPCTL, ITPR3, MED17,
SNRPG, CLPTM1L, SDF4, ZBTB33, RCBTB2, C19orf44, LRRC8D, NFE2L1, PCYT1A, TIMM17A, CTCF, CLTC, PSMC4, SAP30, WDR43, OPRM1, MYCBP2, CEP57, HASPIN, ISOC2, HACL2, RAB3IP, MARCKSL1, TIMP2, NPHP4,
C7orf57, RSF1, ENDOG, LANCL2, CDC50A, CHD9, PPIB, CNDP2, HMOX2, TMED4, CDC73, MLH3, ALKAL2, MSANTD4, METTL6, ZNF567, KRT18, ZBTB37, SPSB3, TUFT1, ADHFE1, TPK1, BCL2L13, PI4K2A, ALDH6A1,
PRPF19, EPHX2, ZNF841, KCNAB2, SLC39A8, NCBP3, RUNDC3A, HEXA, DUSP13B, UBE2V2, USP38, RAB22A, DPP7, LDLR, MLH1, LINS1, RTEL1, EIF3I, ZNG1C, MAP2K6, LRRC59, MLEC, C6orf89, POLR3GL, CHPF2,
DPY19L1, PUF60, POLR2J, CYTH1, OSCP1, SCRT1, ZNF497, NEUROD4, AHCY, SEC24A, CRLS1, GGA2, RANBP2, TSLIG3B, SYNRG, ALPK2, BMPR2, MLNR, EIF4A1, PPM1M, H6PD, TRA2B, SPRYD4, ACER2, TPM1,
GNA13, SLC24A1, MAFA, DNAH14, NIT1, UBR5, CERT1, ARL8B, NCAPG2, TRMT112, BZW1, TLCD3B, AHSA2P, SMPD3, POP1, TM9SF4, ISG20L2, SDF2L1, CCNJL, POLR2I, CEP68, POFUT4, MTG1, TADA3, EAPP,
SYT14, CCNDBP1, YIF1A, NSRP1, GMCL1, ABRAXAS1, KLHDC1, METTL13, CDKN2C, NUBP1, COMMD6, ZNF384, ENOPH1, SMAD4, FAM162A, PCGF2, ATP6V1B2, COPS7A, HTR5A, PIGBOS1, UBE2E3, MRPS10, CGGBP1, HSPE1-MOB4, SRFBP1,
WIZ, ANAPC16, HEMK2, DDX49, CORO7, KIF13A, ACTL6B, UBAC1, WBP1L, SLC7A5, INTS8, CISH, MAX, CCDC171, VPS11, CHIC2, INTS11, FAM133B, TRMO, CCDC9, BRI3BP, SERPINB6, PSTK, ZNF48, ZNF415,
TRAPPC14, ANXA4, AASDH, DHX8, TNRC6B, ZNF669, RPRD2, CTDSPL2, PALM2AKAP2, POLK, ANKMY1, TNPO3, ARHGAP24, TRAF2, LRRC41, SEPHS1, PFN4, LRR1, SHANK2, TDG, HUS1, CNKSR3, ELK4, LMBR1, STK4,
TMA16, CBX3, C11orf68, POLI, MKNK1, CCDC126, CHRAC1, TTC21B, ATP6AP2, UTP18, NT5C3A, LCN12, SC5D, BCL2L1, CD274, MAN2C1, MAP2K2, WDFY1, CARHSP1, CASP8, RAD21L1, ASGR1, ARF1, MSRB2, PCSK4,
ACADM, PLOD2, ACAT1, GADD45GIP1, LENG1, DLST, CRAMP1, EXOC7, VPS54, IDH2, PDE3B, CCDC150, AP1G1, POTEF, GLB1L, INPP5K, SRPK1, ESYT2, PKP4, ESPL1, INTS6, STXBP4, TPPP, NBR1, PPM1B,
ZCCHC2, GTF2IRD1, ANAPC15, FIRRM, CDC37L1, SRSF1, SLCO4C1, EIF3G, BRCA1, HAUS5, RORA, DNAJC10, ECHDC1, CHN1, PAM16, CCDC88A, RFX1, HES1, POLE2, TUBGCP5, GSDMD, RPL41, GGT7, VPS39, AFG1L,
UBE4A, EPC2, STK32C, DRC4, NIPAL3, LSM5, YWHAQ, CCAR2, C18orf32, DOT1L, LUC7L3, CREM, MKKS, RCBTB1, SLC25A46, CSNK1E, APBB2, TSPAN4, MYO1A, NSA2, BCL6B, E2F2, PGAM5, KLC1, CALM3,
PTDSS2, CLDN1, SKP2, MLPH, GOLPH3L, ZNF333, EBPL, TPH2, SMDT1, ZNF319, DUT, WARS1, MFN2, RAB31, SHQ1, MOB3A, CCDC82, IKZF3, PDP1, NLRX1, SLC35F6, TRIM17, NFE2L3, PHF5A, GDAP2,
ZNF426, AGO4, ZNF621, RAB11FIP1, VDAC1, AK2, CELF1, CLCN3, ASPSCR1, MRPS30, DCTN1, HTT, SEMA4F, DAP3, GTPBP2, METTL18, SCAPER, LRRC8B, C8orf33, SLC38A7, PLEKHH3, BZW2, B3GAT3, COPS4, ALG1,
CDC27, EEF1AKMT4, LARP1B, CC2D2A, NKAPD1, ZNF266, ZNF169, ARIH2OS, LAMP1, ACOX1, ERC1, UBA2, TAF2, WDR59, MCU, PSMG1, TLCD1, TIMM29, ZNRF2, ACSL4, NAA50, CNOT8, PIPOX, NEDD8, ATRN,
ABL1, KIF16B, NCBP1, TUT7, ABCD4, PIP5K1B, LHX3, CHCHD10, NIF3L1, LACTB2, TEX10, KLF16, ABCB8, SLC25A45, NELFCD, BROX, LFNG, SON, ZNF260, KLHL10, SLC25A16, SPTLC1, GFM1, TKT, COG3,
CLPB, ANKHD1-EIF4EBP3, TCFL5, SNX14, DGAT1, SRF, MDN1, GLDC, PPP1R14B, TEX2, TFAP4, PLA2G3, ITGB1BP1, SERPINB9, ZMIZ2, IFT88, VWCE, DDX51, PHF19, EAF1, MORC2, RAPGEF1, NDOR1, NRP1, COL27A1,
BRI3, TMEM106B, TBC1D2B, DECR2, SMAD7, CDKL1, NFKBID, AGK, ZSWIM9, CENPS-CORT, ZNF3, HERC4, HLCS, TFEB, ZNF227, DDI2, GATD3B, PARL, EEF2, ZSCAN22, APAF1, KLF10, HAL, RPS25, HELZ,
ITIH5, INTU, ZFP14, NDUFAB1, GLUD1, SREBF2, CDON, PTK7, FDX2, WDR73, ANKRD42, MAIP1, SNF8, FAM117A, ZNF649, ATXN2L, FBXW8, MMP11, FBXL2, LZIC, HSPA1L, CDIP1, AIMP2, STAU1, IBA57,
PKN2, CTPS1, TBCB, DRD3, COX7A2, ZFP64, ARAP1, LRATD2, GRB14, ALDH7A1, FAM228B, STYK1, ETV3, NXT1, AMDHD1, TEAD4, CEP128, CBX5, NEU1, MRPS17, RAMP1, HGH1, DUSP3, SASH1, CDPF1,
PHF14, SLC27A5, G2E3, KSR1, ECHDC2, GRIN2C, EXOC3L4, BORCS7, ERRFI1, PDS5A, FBXO38, ZBTB10, SLC12A1, LYPLA2, RNF6, TRIP12, CAMK2N1, DMGDH, SSTR5, AASDHPPT, ZKSCAN4, APOBEC3B, RGS9, P2RX6, UBE2R2,
ZRANB2, CUTA, ZNF410, NUP93, PGBD5, DCTN4, TPRKB, MIIP, DENND4A, YY1AP1, ELL, PDCD6IP, ANP32B, PLEKHA1, HIBCH, OSBP2, EIF2D, SHMT2, SPATA1, PJA2, MAPKAPK3, TBX2, MC1R, SMOX, SMG8,
NLGN2, CERS6, CPD, SYNDIG1L, RFFL, MORC4, SMARCD2, HEATR1, ANKRD50, DEPDC1B, TMEM63B, NISCH, GDPD1, PEX10, SLC25A30, TPST1, ZNF354B, DNAJC11, ZNF714, CD99, ZBTB34, MGRN1, RETREG2, SLC25A40, SNRNP48,
PMPCA, GAREM1, TRPT1, CCDC117, BBC3, NAT9, CHUK, SCN3A, RRBP1, RAP1GDS1, ZFYVE26, MANF, ACSF2, NAE1, NPPC, MBP, DDX11, ITGB2, OPN3, GNL3, ZNF468, RFX3, ITM2C, FAAH, ADH5,
TOB2, EME2, PDZD9, NAA15, SEC22B, DNMBP, SYCE3, TTC19, SOD1, TBCD, EHD4, ETV5, STX11, NPM3, MPND, MAPKBP1, HYAL2, SEC13, THUMPD1, SERPINA10, TMEM128, PIK3C2A, BKGD, TPM3, YPEL3,
NRBP1, KLHDC8B, DNLZ, DNMT3A, SDC2, HID1, ZFPL1, NOC4L, TRIM52, ADRA1A, ASB9, SLC27A2, LIN7B, CRIPT, HNRNPA1, WFDC3, CSRP1, NSD3, CCDC134, H2BC14, ZNF195, NBPF19, DBT, NFS1, ZNF606,
ETNK1, CEP290, ZNF143, RNF2, MCL1, ZNF839, CLDN6, SERPINE2, GK5, ZNF213, ANKRD36C, KIAA2013, MAFB, UBE2L3, ZNF789, RERE, ZNG1F, PLA2G6, DOLPP1, ASCC3, VCPIP1, SMYD5, POC1A, PIERCE1, FAM171A2,
ERN2, KLF11, RNASE4, SIL1, ADAP2, PANK3, RNASEH2C, NDUFB5, CCN2, FANCL, JMJD6, RND2, API5, KRR1, DNAI4, PUSL1, USP31, SUN3, LDB1, PPP1R21, C14orf93, ZNF740, ZNF160, SNRNP40, SNAP23,
UTP11, RPL26, USP39, SHPRH, TMEM120B, ITK, DRC9, PPP4R2, POLDIP2, ATP1B3, SH2D6, ECE2, ATG12, PRMT2IP, FOXJ3, XRRA1, SEZ6, PFDN6, DNAI7, HSPB1, FAM53C, TRNP1, ACKR2, MALSU1, PPP3R1,
TIPIN, DUS1L, TRAF7, TYMP, SLC22A11, TMEM53, ZBED8, PARP10, VPS25, ALG3, CTDSP1, C8orf44, CADM1, TBC1D15, PPIA, PIK3CB, MATN3, PAF1, MIDN, RNF141, YPEL1, HECTD4, ANXA8L1, GTPBP4, RAD9A,
DTWD2, CA10, POC1B-GALNT4, MTHFD2, TMEM230, FANCD2, SDCBP, EXOSC3, WDR75, VILL, RCC1L, SLC25A13, MYO7A, SMIM19, VAC14, CRIP1, PHC2, PABPC1, RGCC, MRPS5, SNRK, ZNF395, CPQ, IER3IP1, WWTR1,
RHNO1, CLK3, CTC1, USPL1, EIF4E2, CCDC38, PYCARD, NR5A1, RIC8B, MAPK1IP1L, LAPTM4B, ZFAND1, NME6, TUBB4B, TSTD2, UNC50, EFEMP2, DST, PRIMPOL, PFKFB2, SVIP, SEC16A, VEZF1, CLIC1, PHLDB1,
C5orf63, PPP1R3C, EIF3D, RPL31, C1QTNF6, CEP89, DCAF12, STPG2, IRS1, MTNAP1, GSTA4, STAM, NPRL3, BSDC1, NOP56, SLC25A12, PPFIBP1, EVI5, SCG2, P2RY2, CHEK1, TEFM, DNAAF19, TRPC7, ARRDC4,
ADAM10, HSP90AA1, CYREN, N4BP1, NT5DC2, H2AZ2, NMRAL1, UQCC1, IFT56, KLHL8, RAD23A, ZNF491, FNDC3B, THOC5, BTAF1, IKZF4, GRK4, DCAF8, CNTNAP1, ZC2HC1A, AGPS, MESD, ISL2, TBC1D2, CCDC125,
ADAT1, DBNL, CCR10, MACROH2A2, LZTS3, STRBP, BCL7B, ACTB, GPR137C, CDK11A, TMEM263, GTPBP3, CERCAM, TCEA1, CSTPP1, ATP13A4, MORF4L1, MTERF4, CEBPA, CEACAM1, UBE2G1, FMC1, CCDC122, PKM, SDK2,
RAB26, PACSIN2, NRM, RRP12, C19orf47, DNTTIP2, ISLR2, PRKCZ, GSK3B, HGD, ANKEF1, ZNF425, BICDL1, HLA-DMA, POLR2B, TMCC3, MSI2, STX4, SMOC1, TTC39A, MED9, LRRC8A, FAM47E, MGAT4A, RNASE11,
EPB41, NFIL3, CACYBP, TRIM27, PEG10, TYK2, ACE, OAS3, EIF3F, NSD2, RHBDF2, CDC37, ACADS, CCDC30, ARPC3, INO80B-WBP1, TYW5, DPY19L3, BTBD3, RARS1, SIPA1L3, HEY2, SMIM7, ZBTB45, RPL7L1,
ZNF428, FOSL2, ITPKA, LRRC37A3, NKD1, MSL2, MIX23, TBPL1, MBOAT7, CANX, HNRNPAB, ZNF337, TBL1X, TRUB1, TACC1, AP2B1, ADPRS, MFSD1, FUZ, EFNA4, DYNC1H1, FOXM1, COMMD7, VPS33A, SGTA,
GPR6, RAB3D, ACAD9, KMT5C, ADK, HINT2, TPP2, SAMD4B, NXPH4, ADGRG6, ARMC8, OSER1, MED29, TUT4, PTP4A2, ZNF614, DHRS13, ANKRD39, FYN, APEH, DUSP6, OSTM1, IDE, RAB40C, MTF2,
RHOQ, BAP1, SLC11A2, DDX10, C8orf82, IFI27L1, ERCC4, PPM1N, LASP1, TOGARAM1, MANBA, TBC1D13, ZNF773, HERC3, WDR12, RPS17, PROC, DLGAP4, GOT2, BRF2, NUDT6, COG5, RETSAT, ING5, CRAT,
ASXL2, PTBP1, RNF170, CUX1, TBX1, HMGB1, TMEM74B, CSNK1G3, CLIP4, NFKB2, USP14, DIAPH3, EBAG9, RSRC2, SOS1, DYNC1LI2, EMC8, YAE1, CAPN7, COPG2, NFYA, KCMF1, RNF103, ESRP2, STARD9,
XRCC1, SSBP1, DALRD3, TRAF1, NUDT16, GRM2, SLC39A13, PRCC, UTP23, MRPL14, CCDC24, FDX1, SAXO5, GLS, PCGF6, SH3YL1, ZNF414, CSPP1, GTF2H4, RBM34, HEBP1, ZBTB26, HNRNPUL2-BSCL2, TOR1A, DMAC2L,
TNPO2, SEC14L5, NQO1, MRRF, WASF1, COPS5, MSH3, GBA2, MYO1D, MARK4, EXOSC4, TUBB3, MAN2A2, COPS9, BRAF, TMED9, OBSL1, SURF4, NAXE, CASP2, SF3B6, MON2, PNRC1, ZFP36, MRPL47,
AKAP8, LNX2, USP53, BET1, ERV3-1, USP54, ATP5IF1, ORMDL3, EFHC1, ATOX1, VRK1, RAG1, EXOSC6, PIDD1, BHLHA15, C4orf36, IKZF2, KANSL3, SMCR8, SMAD2, BANK1, GCLC, SRSF2, SMPD2, PABIR1,
ZNF846, BMF, PCF11, VMA21, VEZT, CENPW, CEP170B, ATP2B1, ERCC5, STX16-NPEPL1, STOX1, HAAO, TBL3, EXOSC1, ZNF490, RPS11, TBC1D9B, GOLGA2, GTPBP1, TRMT6, MTMR12, RDH10, SAYSD1, ZNF709, SLC2A11
